Gene list: PMC3724450-NIHMS484220-supplement-3.xls-24hr 2Fold Down Genes matchedpr-Symbol
Species: Homo sapiens
Database: Enrichr library Rummagene signatures
Study: PMC3724450
Set type: gene sets mined from supplementary tables of open-access papers
Resource: https://rummagene.com/

Labelled down (810):
AARS1, ABCA6, ABCC5, ABCF2, ABCF2-H2BK1, ABHD3, ABHD8, ACACA, ACBD7, ACCS, ACOT4, ACP2, ADA, ADAMTS1, ADAT1, ADCK1, ADGRA2, ADGRF1, ADHFE1, AGL, AHCTF1, AIFM1, AIMP2, AK2, AKIP1,
AKR1A1, ALDH1A1, ALDH3A1, ALDH3A2, ALDH7A1, AMDHD2, ANAPC2, ANGPT1, ANKRD39, ANP32A, ANP32CP, ANPEP, ANTKMT, AP1B1, AP4E1, APCDD1, APOO, APTX, ARL14, ARMCX5, ARSB, ASB7, ASF1A, ASF1B, ASIC1,
ASS1, ATAD3A, ATAD3B, ATAD3C, ATF7IP2, ATG16L2, ATG4A, ATIC, ATP1B2, ATP5MC1, ATP5MF, ATP5MK, ATP6V0E2, ATP6V1B1, ATPAF1, ATR, AUNIP, AXIN2, B3GALNT1, B4GALT5, B9D1, BABAM2, BARD1, BATF, BCDIN3D,
BCKDHB, BCO1, BDNF, BEND3, BOLA2, BOLA2B, BOP1, BRI3BP, BRICD5, BRIP1, BTBD8, BTF3L4, C1QBP, C1RL, CA11, CAP2, CAPN11, CAPS2, CASP1, CBR4, CCDC28B, CCDC51, CCDC71, CCK, CCL5,
CCNB1, CCND2, CCNE1, CCNE2, CCR5, CCS, CD14, CD24, CD99L2, CDC25A, CDC45, CDC6, CDC7, CDCA7, CDH10, CDH23, CDKN3, CELF4, CENPF, CENPM, CEP162, CEP55, CEP68, CEP83, CFAP298,
CFAP300, CFB, CGN, CH25H, CHAF1A, CHAF1B, CHCHD10, CHD4, CHD8, CHMP6, CHST5, CHST6, CLBA1, CLDN11, CMKLR1, CNFN, CNTRL, COA7, COG8, COL1A1, COL1A2, COLEC12, COMMD4, COPG2, COPS7B,
COQ3, CPA4, CPLANE2, CPNE1, CPSF2, CPT1B, CPZ, CRELD2, CROT, CSNK2A1, CSNK2A3, CSTF3, CTH, CTPS1, CTSC, CXCL1, CXCL2, CXCL3, CXCL5, CXCL6, CYB5A, CYCS, CYP1B1, CYP2S1, CYP4X1,
CYREN, CYSLTR1, DACH1, DARS2, DBI, DBNL, DBP, DBR1, DCAF13, DCAF7, DCLRE1A, DCN, DCPS, DDIT4L, DECR2, DENND2B, DEPDC1B, DGKQ, DHCR24, DHRS1, DHRS2, DHX58, DIO2, DIS3L, DNAAF10,
DNAH2, DNAJA4, DNAJB5, DNAJC12, DOLK, DOP1A, DRC10, DRC9, DTL, DUS1L, DUT, DYNC2I2, E2F2, ECH1, EEF2KMT, EFCAB7, EFCC1, EFEMP1, EID2, EID2B, EIF4G3, ELAC2, ELOVL3, ELOVL6, EMB,
EMC8, EME1, ENPP2, EOMES, EPHA1, EPHX1, ERBB2, ERCC2, ERH, ESPNL, ETFRF1, EWSR1, EXOSC2, EYA4, F7, F8, FAAP100, FABP5, FABP5P3, FAM53A, FAM86B1, FAM86B2, FAR1, FAS, FASN,
FAXC, FBXO22, FBXO4, FECH, FERMT3, FGD1, FGF2, FGFBP1, FH, FKBP1A, FKBP1C, FLAD1, FOXL2, FOXRED1, FSD1, FTH1, FUCA1, FXYD6, FXYD6P3, FZD2, G6PC3, G6PD, GABRE, GAL, GALM,
GALT, GCDH, GCHFR, GINS2, GJA8, GLRX2, GLT8D2, GLUL, GMPPB, GNAT2, GOLIM4, GOT2, GPAM, GPNMB, GPR19, GPR3, GPR37, GPS1, GPX7, GRAMD4, GRHL2, GSTCD, GSTT2, GSTT2B, GXYLT1,
H1-0, H2AX, HDDC2, HDDC3, HELLS, HEMK2, HENMT1, HIBCH, HIGD1A, HINT2, HLA-DOA, HLA-DQA1, HLA-DQA2, HLA-DRA, HMBS, HMGN3, HNF1B, HNRNPAB, HNRNPR, HOXA10, HOXA5, HPRT1, HPS5, HSD17B10, HSD17B4,
HSF5, HSPA1A, HSPA1B, HSPA2, HSPA4, HSPA8, HSPE1, HSPH1, HTRA1, HYAL2, ICMT, ID1, ID3, IDH1, IDH3A, IDNK, IFI30, IFNGR1, IFT38, IL11RA, IL6, ILK, IMMP1L, ISOC2, IVD,
JADE1, KCNG2, KIAA0586, KIAA0825, KIF20A, KIF7, KLHDC4, L3MBTL2, LACTB2, LARP4, LCMT2, LCN2, LFNG, LGALSL, LHPP, LMNB1, LPCAT3, LRP5, LRP8, LRR1, LRRC20, LRRC61, LRRCC1, LSM4, LST1,
LTB, LTV1, LUM, LYSMD4, MAGEA1, MAGEA10, MAGEA11, MAGEA12, MAGEA2, MAGEA2B, MAGEA3, MAGEA4, MAGEA6, MAGEA8, MAGEA9, MAGEA9B, MAGED1, MANEAL, MANSC1, MAP10, MAP7D2, MAPK12, MARCHF2, MBD3, MBOAT7,
MCAT, MCM10, MCM2, MCM5, MCM6, MCOLN3, MDN1, METRN, MGST1, MICALL2, MKI67, MKX, MLLT11, MMP11, MOCOS, MORC4, MOV10, MPPE1, MPV17L2, MRPL19, MRPL41, MRPS15, MRPS16, MRPS26, MSRB1,
MSRB2, MST1R, MSTO1, MTARC1, MTHFD1, MTMR9, MTOR, MYL9, NAA38, NADK, NAP1L5, NAPRT, NASP, NAT10, NAXE, NBEAL2, NCAPD3, NDUFA3, NDUFAF3, NDUFS8, NETO1, NFATC1, NFE2, NFIA, NHERF1,
NINJ2, NME1, NME3, NMU, NOC4L, NOL12, NOL6, NOLC1, NOP56, NOXA1, NPFFR1, NPRL3, NPTX1, NQO1, NSD1, NSMAF, NTHL1, NUAK2, NUCKS1, NUDT16, NUDT6, NUP188, NUTM2A, NUTM2B, NUTM2D,
NUTM2E, NUTM2F, NUTM2G, OAF, OGFOD2, OLA1, OLFM1, OSBP2, OSBPL7, OSR2, OTUD6B, OXCT1, OXLD1, P3H3, PAFAH2, PAGR1, PAK1IP1, PARP1, PASK, PAX6, PAXX, PCCB, PCDH18, PCDH20, PCDH7,
PCNA, PCNX3, PDCD2L, PDE4B, PDIK1L, PEBP1, PEPD, PFAS, PFDN4, PFDN6, PFKFB2, PHC1, PICK1, PIF1, PIGM, PIGU, PIGW, PIK3C2B, PIR, PLCD1, PLK2, PLPP6, PLS1, PNKD, PNPO,
POGLUT3, POLA1, POLA2, POLE2, POLR1F, POLR3B, POLR3H, POLR3K, POMGNT1, POP1, POP5, POSTN, PPAN, PPAN-P2RY11, PPARGC1A, PPIC, PPP1R10, PPP2CA, PRADC1, PRDX1, PREPL, PRKDC, PRMT3, PRMT6, PROM2,
PRRT3, PSAT1, PSEN2, PSMB2, PSMB3, PSMC2, PSMD11, PSMD6, PSME2, PSME3, PSPC1, PSPH, PTGES, PTGES2, PTPN4, PTRH1, PUM3, PXMP4, PYCR1, PYCR3, PYGO2, QDPR, RAB11A, RAB27A, RAB37,
RAD51C, RADIL, RANBP1, RBBP6, RBBP9, RBM42, RBM45, RBP1, RBPMS2, RCCD1, RDH11, RELCH, RFC3, RFX5, RGL1, RGP1, RGS2, RHBDD3, RHOF, RIBC2, RIPOR3, RMND5B, RNF207, RNF213, RNFT2,
RNLS, ROGDI, RPL23A, RPL7A, RPP25, RPP40, RPS24, RPS6KB1, RPS7, RPS8, RRM2B, RRS1, RTN4IP1, RUVBL1, S100A3, S100A8, S100A9, SAA1, SAA2, SAA4, SAC3D1, SCARA3, SCN3B, SCNN1A, SDF2L1,
SDHAF3, SDSL, SELENBP1, SELENOI, SEMA3D, SEMA4D, SEPHS1, SERF1A, SERF1B, SERPINA3, SERPINH1, SETMAR, SGSH, SHISA2, SHROOM1, SIGMAR1, SKIDA1, SKP2, SLC18B1, SLC1A5, SLC20A2, SLC25A10, SLC25A11, SLC25A44, SLC29A2,
SLC30A1, SLC33A2, SLC35A4, SLC35D4, SLC35G1, SLC37A2, SLC38A7, SLC39A3, SLC40A1, SLC43A2, SLC50A1, SLFN11, SLFN13, SLITRK2, SLX4IP, SMC6, SMIM11, SMIM14, SMO, SNAPC5, SNCG, SNRNP25, SNRPD1, SNRPF, SNX19,
SON, SOX2, SP4, SPA17, SPC24, SPC25, SPIN4, SPSB2, SREBF1, SRM, SRPRA, SRSF7, SSPN, ST6GALNAC4, ST8SIA1, STAT1, STAU2, STEAP2, STIP1, STK36, STOML1, STRIP1, STX19, SUGP2, SULT1A1,
SULT1A2, SULT1A3, SULT1A4, SUOX, SYNCRIP, SYNJ2BP, SYNM, SYTL4, TAF15, TAF9B, TANGO6, TARBP1, TATDN3, TBC1D31, TCN2, TEDC2, TEX11, TGS1, THADA, THAP7, THY1, TIGAR, TIMELESS, TIMM8B, TJP3,
TLCD1, TLCD3B, TMEM117, TMEM138, TMEM160, TMEM175, TMEM177, TMEM201, TMEM270, TMEM50B, TMTC4, TOM1L2, TOR3A, TP63, TPD52L1, TRA2B, TRAPPC14, TRAPPC9, TRIM34, TRIOBP, TSEN15, TSEN2, TSLIG3B, TSPAN3, TST,
TTC12, TTF2, TTLL2, TTPAL, TUBG1, TUBGCP6, TUT1, UCP2, UGGT1, UGT1A1, UHRF1, UNG, UPF3A, UQCRQ, USB1, USP5, UTP11, VAPA, VARS1, VCAN, VIPR1, VMA12, VWA5A, VWA8, VXN,
WARS1, WDCP, WDR12, WDR18, WDR35, WDR4, WDR7, WDR91, WDR97, WFS1, WIF1, WSB1, XRCC3, YY2, ZBTB3, ZBTB40, ZCRB1, ZIC2, ZMAT5, ZNF124, ZNF136, ZNF18, ZNF239, ZNF268, ZNF326,
ZNF346, ZNF362, ZNF484, ZNF513, ZNF618, ZNF670, ZNF689, ZRANB2, ZSCAN2, ZSCAN25
